# EXTRACELLULAR EXOSOME

Organism: Homo sapiens
Source: Enrichr library COMPARTMENTS Curated 2025
Set type: proteins located in a subcellular compartment
Resource: https://compartments.jensenlab.org/Search

Genes (1000):
A2M A2ML1 AASDHPPT ABCB1 ABCB4 ABCB6 ABCC1 ABCC11 ABHD14B ACD ACE ACE2 ACLY ACO1 ACOD1 ACP3 ACSL4 ACSM1 ACTC1 ACTG1 ACTG2 ACTN1 ACTN3 ACTR1B ACTR3
ACY1 ADAM15 ADAM9 ADAMTS3 ADCY1 ADGRV1 ADH6 AHNAK AHSG AKR1B1 ALAD ALCAM ALDH1A1 ALDH1A3 ALDH1L1 ALDH3B1 ALDH7A1 ALDH8A1 ALDH9A1 ALDOC ALK ALYREF AMBP AMN ANKFY1
ANKRD44 ANO1 ANP32B ANPEP ANXA1 ANXA2 ANXA3 ANXA4 ANXA5 ANXA6 AOC1 AP1M1 APEH APOD APOE APOH APP APPL1 AQP2 AQP5 ARF4 ARF5 ARF6 ARHGAP1 ARHGDIA
ARHGEF12 ARL6 ARL8A ARMC3 ARPC1B ARPC2 ARPC4-TTLL3 ARPC5 ARPC5L ART3 ASAH1 ASAH2 ASL ATAD2 ATP1B3 ATP5F1A ATP6V0A1 ATP6V0A4 ATP6V0C ATP6V0D1 ATP6V0D2 ATP6V1A ATP6V1B2 ATP6V1C2 ATP8A1
AXL AZGP1 B3GAT3 B3GNT8 B4GAT1 BAG6 BAIAP2 BAIAP2L1 BASP1 BAX BCAM BCAS1 BCR BEND7 BGN BHMT BLVRA BLVRB BMP3 BPGM BPNT1 BPTF BROX BSG BTG2
C1GALT1C1 C1QTNF3 C1RL CA2 CA4 CACNA2D1 CALB1 CALML3 CALR CAMK4 CAND1 CANT1 CAPN2 CAPNS1 CARD11 CARMIL1 CBR1 CC2D1A CCT2 CCT3 CCT4 CCT5 CCT6A CCT8 CD19
CD22 CD248 CD274 CD37 CD46 CD63 CD74 CD79B CD81 CD86 CD9 CDH11 CDH13 CDH15 CDH17 CDHR2 CDHR5 CDK1 CDK5RAP2 CDKL1 CEP250 CES3 CFAP70 CFI CFL2
CHCHD3 CHMP1A CHMP2A CHMP2B CHMP6 CHORDC1 CHST14 CILP2 CKB CLEC3B CLIC1 CLIC3 CLTCL1 CLU CMBL CNDP2 COASY COL12A1 COL1A2 COL6A2 COL6A3 COPS8 CORO1B CP CPE
CPM CPNE1 CPNE2 CPNE3 CPNE4 CPNE7 CPNE8 CPNE9 CPVL CRB3 CRK CRNN CRYL1 CS CSPG4 CST3 CST5 CSTB CTDSP1 CTDSPL CTNND1 CTNS CTSB CTSF CTSL
CUBN CUL3 CUL4B CXCL10 CXCL12 CXCR4 CXXC1 CYBRD1 CYSRT1 DAAM2 DAG1 DARS1 DCXR DDAH1 DDB1 DDTL DDX19B DDX23 DEFA1 DEFA1B DEFA3 DEFB1 DERPC DIP2B DLC1
DLG1 DNAJA2 DNAJC3 DNAJC5 DNASE1 DNM2 DNM3 DOP1B DPEP1 DPYS DRC9 DSC3 DUOX2 DYNC1H1 DYSF EDIL3 EEA1 EEF1A1 EEF1G EEF2 EFEMP1 EFEMP2 EGF EHD2 EIF4A1
ELANE ENDOD1 ENO3 ENPEP ENPP4 ENPP6 ENTPD2 EPCAM EPHB1 EPN3 ERAP1 ERMN EVPL EXT2 EZR FABP1 FABP5 FAH FAM151A FAM168B FAM20A FAM20C FAM234A FASLG FAT4
FBF1 FBLN1 FBLN5 FCER2 FCN2 FERMT3 FETUB FGB FGG FKBP4 FLNB FLOT2 FLRT2 FMNL1 FN1 FOLR2 FREM2 FRK FSCN1 FSTL1 FTCD FTH1 FUCA2 FUT2 FUT3
FUT6 FUZ FXYD2 FXYD3 GAA GABRB2 GALM GALNS GALNT15 GALNT3 GANAB GAPDH GARS1 GART GAS6 GATD1 GATM GBA1 GC GCNT3 GDF2 GDPD3 GEMIN4 GET3 GFPT1
GFRA1 GGCT GGTLC3 GIPC1 GLB1 GLG1 GLOD4 GLUL GM2A GNAI2 GNAL GNAQ GNB2 GNG2 GNG7 GNPTG GOLGA4 GP1BA GP5 GP6 GPC1 GPD1 GPD1L GPM6A GPR155
GPRC5A GPRC5B GPT GPX3 GPX4 GRB2 GRHPR GRID1 GSTA1 GSTA2 GSTA3 GSTCD GSTO2 GSTP1 GSTT2B GUSB H1-8 H2AC1 H2AC14 H2AC20 H2AC21 H2AC7 H2AZ2 H2BC14 H2BC5
HBA1 HDHD2 HEBP1 HEBP2 HGD HGS HINT1 HIRA HLA-A HLA-DRA HMCN1 HNMT HNRNPA1 HNRNPA2B1 HNRNPM HPD HPGD HPR HPRT1 HPX HSP90AA1 HSP90B1 HSPA13 HSPA2 HSPA4
HSPA5 HSPA6 HSPA8 HSPA9 HSPD1 HUWE1 ICAM1 ICOSLG IDH1 IDH2 IGF2R IGFBP7 IMPDH2 INSR IQCB1 IQGAP1 IQGAP2 ITFG1 ITGA1 ITGA2B ITGA3 ITGA4 ITGAL ITGB1 ITGB2
ITGB5 ITGB7 ITIH1 ITIH4 ITLN1 ITM2C ITSN2 JADE2 JUP KCNG2 KIF12 KIF3A KIFC3 KLK1 KLK11 KLK2 KLKB1 KPNB1 KPRP KRT10 KRT15 KRT16 KRT18 KRT2 KRT24
KRT25 KRT26 KRT27 KRT28 KRT35 KRT36 KRT7 KRT71 KRT72 KRT73 KRT74 KRT76 KRT77 KRT78 KRT79 LAD1 LAMP1 LAMP2 LAMTOR1 LAMTOR3 LCAT LCK LDHAL6A LGMN LILRB4
LMAN2 LMNB2 LOC102724197 LRG1 LRRC57 LRRK2 LSP1 LTBP3 LUM LUZP1 LY75-CD302 LYPLA1 MACROH2A1 MAN1A2 MAN2B2 MARCKS MASP2 MAT2B MBD5 MBLAC2 MDH2 MELTF METRNL MFGE8 MGAT4A
MGAT5 MINDY4 MINK1 MITD1 MLPH MOB1A MOB1B MOGAT1 MON2 MSRA MTMR2 MUC1 MUC16 MVB12A MVP MYCBP2 MYH11 MYH3 MYL12A MYL12B MYO1B MYO1D MYO5A MYO5B MYOC
N4BP2L2 NAAA NAGA NAGK NAGLU NANS NAPG NAPSA NCAPG NCCRP1 NCKAP1L NCSTN NDRG3 NDUFA2 NDUFAB1 NEDD4L NID1 NIPBL NIT2 NKX6-1 NME1 NME2 NOX3 NPC1 NPEPPS
NPNT NPPC NPRL3 NRF1 NSUN2 NUCB1 NUDT5 NUDT9 NUMA1 OLA1 OR11L1 OSBPL1A OXSR1 P4HB PA2G4 PABPC1 PABPC3 PACSIN2 PACSIN3 PAFAH1B1 PAICS PARK7 PARP4 PCBD1 PCBP1
PCBP3 PCDHGB5 PCK1 PCLO PCYOX1 PDCD10 PDCD5 PDCD6 PDCD6IP PDE8A PDGFC PDIA3 PDIA6 PDXK PDZK1 PDZK1IP1 PECAM1 PFAS PFKL PGA3 PGA5 PGAM2 PGAP1 PGK2 PGLYRP1
PGLYRP2 PGM2 PIGR PIK3C2A PIKFYVE PILRA PIP4K2C PITPNA PKD1 PKLR PKM PLA2G2A PLAA PLBD2 PLCB1 PLD3 PLEC PLG PLOD2 PLPP1 PLPPR3 PLS1 PLSCR1 PLXNA1 PMEL
PODXL PON3 POTEJ PPIA PPIB PPIC PPL PPP1CA PPP1CB PPP2R1A PPP2R1B PRCP PRDX2 PRDX5 PRELP PRKAR2A PRKAR2B PRKCD PRKCH PRKCI PRKD2 PRKRIP1 PROM1 PROM2 PROS1
PROZ PRR27 PRSS23 PRSS8 PSCA PSMA5 PSMA8 PSMB4 PSMB6 PSMC5 PSMD12 PSMD2 PSMD3 PSME1 PTBP1 PTGR1 PTPN23 PTPRS PTPRU PTTG1IP PWWP3B PYGM QDPR QPCT QPRT
QSOX1 RAB10 RAB11A RAB17 RAB1A RAB1B RAB27A RAB2B RAB33B RAB43 RAB4A RAB5A RAB5B RAB6A RAB7A RAB8A RAB8B RAB9A RAI1 RALA RALB RAP1GDS1 RAP2B RASAL3 RBMX
RBP5 REG1B RENBP REXO2 RFTN1 RHCG RHOB RHOC RHOF RHOG RHOJ RNASE1 RNASE2 RNF103-CHMP3 RNPEP ROBO4 RPL14 RPL22 RPL23 RPL23A RPL26 RPL27 RPL3 RPL31 RPL34
RPL4 RPS11 RPS14 RPS15A RPS19 RPS2 RPS26 RPS27A RPS28 RPS29 RPS3 RPS3A RPS5 RPS8 RPS9 RPSA RSL24D1 RTN4RL1 RTN4RL2 RUVBL1 RUVBL2 S100A11 SAA4 SAMM50 SAT2
SCAMP2 SCAMP3 SCARB2 SCEL SCGB1A1 SCGB3A1 SCIN SCN10A SCNN1A SCNN1B SCNN1G SCRIB SCRN2 SDCBP SDCBP2 SEC13 SEC14L2 SECTM1 SEMA3C SEMA5A SERPINA5 SERPINA6 SERPINA7 SERPINB13 SERPINB3
SERPINB8 SERPINE1 SERPINF2 SERPING1 SERPINI1 SFT2D2 SFTPA2 SGSH SH3BGRL3 SH3BP4 SHMT1 SHMT2 SIAE SIRPA SLC12A1 SLC12A3 SLC12A9 SLC13A3 SLC16A1 SLC19A1 SLC22A11 SLC22A13 SLC22A8 SLC23A1 SLC26A2
SLC26A4 SLC27A2 SLC35F6 SLC36A2 SLC37A2 SLC39A5 SLC44A2 SLC5A1 SLC5A10 SLC5A12 SLC5A2 SLC6A13 SLC6A14 SLC6A19 SLC7A8 SLC9A1 SLC9A3 SLCO4C1 SLIT2 SLPI SMPD1 SND1 SNF8 SNRPD2 SNX18
SNX9 SOAT1 SOD1 SOD3 SORD SPAM1 SPAST SPINK1 SPINT1 SPRR3 SPTBN1 SPTBN4 SQSTM1 SRI SRPRA SRSF7 SSBP1 SSR4 STAMBP STK11 STK25 STK26 STOM STX3 STX4
SUB1 SVIP SYNGR2 SYPL1 SYTL1 TAF6L TALDO1 TARS1 TAX1BP1 TBC1D10A TBC1D21 TCP1 TECTA TEKT3 TEKTL1 TF TFRC TGM1 TGM4 THBS4 THRAP3 THSD4 THY1 TINAGL1 TKFC
TLN1 TM7SF3 TMC4 TMC5 TMC6 TMC8 TMED9 TMEM132A TMEM256 TMEM52B TMEM98 TMPRSS11B TMPRSS11D TMPRSS2 TNFRSF8 TNFSF13 TNPO1 TOLLIP TOM1L1 TOMM70 TOR1A TOX4 TPT1 TREH TRIP10
TRMT10A TSG101 TSPAN3 TSPAN8 TSPO TTF2 TTR TUBB3 TUBB4A TUBB4B TUBB6 TUBB8 TUFM TWF2 TXNDC16 UACA UBA1 UBA52 UBASH3A UBB UBC UBE2D2 UBE2D3 UBE2G1 UBE2N
UBE2V1 UBL4A UBXN6 UEVLD UGDH UGP2 UMOD UPB1 UPK1B UPK2 UXS1 VAMP5 VAMP8 VASN VAT1 VCAM1 VCL VDAC1 VMO1 VPS13D VPS35 VPS37B VPS37C VPS37D VPS50
VWA2 WARS1 WASF3 WIZ WLS WNT1 WNT3A WNT4 WNT5A WNT5B WNT7A WNT7B XPNPEP1 XPNPEP2 YBX1 YES1 YWHAE YWHAG YWHAQ YWHAZ ZDHHC1 ZG16B ZNF114 ZNF160 ZNF486
